# Translational-2 iModulon

Organism: Pseudomonas aeruginosa PAO1
Source: iModulonDB, dataset precise411
Method: independent component analysis of an RNA expression compendium
Expression variance explained: 0.07%

Member genes:
- PA0039: hypothetical protein [Function unknown]
- PA0445: transposase [Replication, recombination and repair]
- PA0456: cold-shock protein [Transcription]
- PA0722: hypothetical protein
- PA0805: hypothetical protein
- PA0941: hypothetical protein [Post-translational modification, protein turnover,and chaperones]
- purN (PA0944): phosphoribosylglycinamide formyltransferase [Nucleotide transport and metabolism]
- PA0960: hypothetical protein [Function unknown]
- PA1159: cold-shock protein [Transcription]
- napE (PA1177): nitrate reductase protein NapE [Energy production and conversion]
- PA1414: hypothetical protein
- PA1541: drug efflux transporter [Inorganic ion transport and metabolism]
- PA1571: hypothetical protein
- PA1940: hypothetical protein [Inorganic ion transport and metabolism]
- pqqA (PA1985): coenzyme PQQ synthesis protein A
- PA2142a: hypothetical protein
- PA2149: hypothetical protein
- PA2182: hypothetical protein
- PA2319: transposase [Replication, recombination and repair]
- PA2376: transcriptional regulator [Transcription]
- PA2501: hypothetical protein
- cspD (PA2622): cold-shock protein CspD [Transcription]
- PA2632: hypothetical protein [Function unknown]
- PA2690: transposase [Replication, recombination and repair]
- PA2746a: hypothetical protein
- PA2754: hypothetical protein [Signal transduction mechanisms]
- PA2883: hypothetical protein [Function unknown]
- rpmF (PA2970): 50S ribosomal protein L32 [Translation, ribosomal structure and biogenesis]
- rmf (PA3049): ribosome modulation factor [Translation, ribosomal structure and biogenesis]
- PA3142: hypothetical protein [Replication, recombination and repair]
- PA3242: lipid A biosynthesis lauroyl acyltransferase [Cell wall/membrane/envelope biogenesis]
- capB (PA3266): major cold shock protein CspA [Transcription]
- PA3315: phosphonates ABC transporter permease [Inorganic ion transport and metabolism]
- PA3369: hypothetical protein
- PA3434: transposase [Replication, recombination and repair]
- PA3577: hypothetical protein
- PA3612: hypothetical protein [Function unknown]
- PA3966: hypothetical protein [Function unknown]
- PA3990: hypothetical protein [Function unknown]
- PA3993: transposase [Replication, recombination and repair]
- PA4108a: hypothetical protein
- PA4346: hypothetical protein
- rpmA (PA4567): 50S ribosomal protein L27 [Translation, ribosomal structure and biogenesis]
- PA4605: hypothetical protein [Function unknown]
- PA4637: hypothetical protein
- PA4703: hypothetical protein [Transcription]
- PA4738: hypothetical protein [Function unknown]
- rpsO (PA4741): 30S ribosomal protein S15 [Translation, ribosomal structure and biogenesis]
- PA4797: transposase [Replication, recombination and repair]
- PA4940: hypothetical protein [Function unknown]
- PA5271: hypothetical protein [Function unknown]
- lppL (PA5276): lipopeptide LppL [Cell motility]
- rpmG (PA5315): 50S ribosomal protein L33 [Translation, ribosomal structure and biogenesis]
- rubA1 (PA5351): rubredoxin [Energy production and conversion]
- PA5444: hypothetical protein [Function unknown]
- rnpA (PA5569): ribonuclease P [Translation, ribosomal structure and biogenesis]
- rpmH (PA5570): 50S ribosomal protein L34 [Translation, ribosomal structure and biogenesis]

Category: Translational
